regulation of integrin activation
Rattus norvegicus, Gene Ontology annotations

Any process that modulates the frequency, rate, or extent of integrin activation.

Identifier: GO:0033623
Synonyms: regulation of integrin complex activation
Parent terms: is a regulation of protein-containing complex assembly
Regulates: regulates integrin activation
Child terms with annotated genes: negative regulation of integrin activation (3); positive regulation of integrin activation (12)
Aspect: biological process
Evidence codes: IEA electronic annotation; ISO sequence orthology

Genes annotated directly (4):
- Hnrnpl (heterogeneous nuclear ribonucleoprotein L): involved in, ISO
- Fblim1 (filamin binding LIM protein 1): involved in, ISO
- Farp2 (FERM, ARH/RhoGEF and pleckstrin domain protein 2): involved in, IEA; ISO
- Selp (selectin P): involved in, ISO

Further genes annotated to more specific terms (15):
Fermt1, Rap1b, Kif14, Cd24, Cdh17, Piezo1, Jam3, Skap1, Cxcl13, Ptger4, P2ry12, Rasip1, Pcsk5, Fermt2, Plek
